Gene group: Sep1-sep2-pnut septin complex (SEPT-C12P)
Species: Drosophila melanogaster
Database: FlyBase gene groups
Identifier: FBgg0002068
Parent terms: subgroup of Septin complexes (SEPT-C)

Members (3):
- pnut (peanut)
- Septin1 (Septin 1)
- Septin2 (Septin 2)
